Organism: Schizosaccharomyces pombe
Source: Gene Ontology annotations
Aspect: molecular function
Evidence codes: IBA biological aspect of ancestor; IDA direct assay; IEA electronic annotation

Genes annotated directly (1):
- gdh1 (NADP-specific glutamate dehydrogenase Gdh1): enables, IDA (part of ammonia assimilation cycle) PMID:28982178; IDA PMID:28982178; IDA PMID:4154968; IEA; 1 more

GO term: L-glutamate dehydrogenase (NADP+) activity
Catalysis of the reaction: L-glutamate + NADP+ + H2O = 2-oxoglutarate + NH4+ + NADPH + H+.
Identifier: GO:0004354
Parent terms: is a L-glutamate dehydrogenase [NAD(P)+] activity
